Organism: Danio rerio
Source: Gene Ontology annotations
Aspect: cellular component
Evidence codes: IBA biological aspect of ancestor; IEA electronic annotation; ISS sequence or structural similarity

Genes annotated directly (5):
- lin28aa (lin-28 RNA binding posttranscriptional regulator Aa): located in, IEA
- lrata (lecithin retinol acyltransferase a): is active in, IBA
- si:dkey-30k22.5 (si:dkey-30k22.5): is active in, IBA
- stau1 (staufen double-stranded RNA binding protein 1): located in, IEA
- tmem97 (transmembrane protein 97): located in, IEA

Genes annotated directly: located in, ISS; IEA (4):
- lin28ab (lin-28 RNA binding posttranscriptional regulator Ab)
- rpl27 (ribosomal protein L27)
- rps21 (ribosomal protein S21)
- rps28 (ribosomal protein S28)

Further genes annotated to more specific terms (11):
- maco1a (macoilin 1a)
- si:dkey-12h9.6 (si:dkey-12h9.6)
- sec61g (SEC61 translocon subunit gamma)
- srpra (SRP receptor subunit alpha)
- suco (SUN domain containing ossification factor)
- plod1a (procollagen-lysine, 2-oxoglutarate 5-dioxygenase 1a)
- sec61a1b (SEC61 translocon subunit alpha 1b)
- maco1b (macoilin 1b)
- ccdc47 (coiled-coil domain containing 47)
- piga (phosphatidylinositol glycan anchor biosynthesis, class A)
- pi4kb (phosphatidylinositol 4-kinase, catalytic, beta)

GO term: rough endoplasmic reticulum
The rough (or granular) endoplasmic reticulum (ER) has ribosomes adhering to the outer surface; the ribosomes are the site of translation of the mRNA for those proteins which are either to be retained within the cisternae (ER-resident proteins), the proteins of the lysosomes, or the proteins destined for export from the cell. Glycoproteins undergo their initial glycosylation within the cisternae.
Identifier: GO:0005791
Synonyms: RER; rough ER
Parent terms: is a endoplasmic reticulum
Child terms with annotated genes: rough endoplasmic reticulum membrane (14)
